# Oxidative phosphorylation functional groups (OXPHOS)

Organism: Drosophila melanogaster
Source: FlyBase gene groups

Electron transfer flavoprotein complex (ETF) (2):
Etfb wal

Cytochrome c (CYT-C) (2):
- Cyt-c-p (Cytochrome c proximal)
- Cyt-c-d (Cytochrome c distal)

Mitochondrial complex i subunits (MCI) (50):
ND-ACP, ND-13A, ND-B12, ND-MWFE, mt:ND6, ND-75, ND-B14.5B, ND-B8, mt:ND1, ND-B16.6, ND-B17.2, ND-15, ND-51, ND-B18, mt:ND4, ND-51L1, ND-ASHI, ND-49L, ND-B22, ND-B14, ND-AGGG, mt:ND5, ND-13B, CG40472, ND-49,
ND-23, NdufV3, ND-B14.5AL, ND-B14.7, mt:ND3, ND-B14.5A, mt:ND2, ND-24L, ND-MNLL, ND-PDSW, ND-51L2, ND-18, ND-42, ND-20, ND-B17, NdufA3, ND-19, ND-30, ND-20L, mt:ND4L, ND-SGDH, ND-B15, ND-39, NP15.6, ND-24

Mitochondrial complex iii subunits (MCIII) (14):
Cyt-c1, Cyt-c1L, mt:Cyt-b, ox, RFeSP, UQCR-11, UQCR-11L, UQCR-14, UQCR-14L, UQCR-6.4, UQCR-6.4L, UQCR-C1, UQCR-C2, UQCR-Q

Mitochondrial complex ii (succinate dehydrogenase) subunits (MCII-SDH) (7):
SdhA, SdhAL, SdhB, SdhBL, SdhC, SdhCL, SdhD

Mitochondrial complex iv subunits (MCIV) (22):
COX4 COX4L COX5A COX5B COX5BL COX6AL COX6AL2 COX6B COX6CL COX7A COX7AL COX7AL2 COX7B COX7C COX7CL COX8 cype levy mt:CoI mt:CoII mt:CoIII ND-MLRQ

Identifier: FBgg0000482
Parent terms: subgroup of Oxidative phosphorylation groups (OXPHOS-CG)
Child terms with annotated genes: Electron transfer flavoprotein complex (ETF) (2); Cytochrome c (CYT-C) (2); Mitochondrial complex i subunits (MCI) (50); Mitochondrial complex iii subunits (MCIII) (14); Mitochondrial complex ii (succinate dehydrogenase) subunits (MCII-SDH) (7); Mitochondrial complex iv subunits (MCIV) (22)
